Organism: Homo sapiens
Source: miEAA, NPInter mature

microRNAs (20):
hsa-miR-96-5p, hsa-miR-377-3p, hsa-miR-425-5p, hsa-miR-28-3p, hsa-miR-876-5p, hsa-miR-3167, hsa-miR-1271-3p, hsa-miR-382-5p, hsa-miR-370-3p, hsa-miR-299-3p, hsa-miR-196b-3p, hsa-miR-3139, hsa-miR-185-3p, hsa-miR-212-5p, hsa-miR-760, hsa-miR-186-3p, hsa-miR-149-3p, hsa-miR-892c-3p, hsa-miR-4306, hsa-miR-136-3p

microRNA set: NONHSAG001617
